Organism: Homo sapiens
Source: Enrichr library Rummagene transcription factors
Set type: gene sets mined from supplementary tables of open-access papers
Resource: https://rummagene.com/

Genes (14):
MATN2, IL1B, SIRPA, MALL, FSCN1, CAVIN3, RASL11B, COL6A2, COL15A1, COL18A1, GRINA, ESM1, IGFBP3, NOS3

Gene list: PMC3983164-pone.0094390.s009.xlsx-Sheet1-Table S8 GO Terms Associated With Genes Similarly Altered In Both ACDMPV Lungs And Foxf1 - Lungs FOXF1
Study: PMC3983164
